GO term: carnitine transmembrane transport
Species: Rattus norvegicus
Database: Gene Ontology annotations
Description: The directed movement of carnitine across a membrane.
Identifier: GO:1902603
Parent terms: is a carnitine transport; is a transmembrane transport
Child terms with annotated genes: (R)-carnitine transmembrane transport (3)
Aspect: biological process
Evidence codes: IBA biological aspect of ancestor; IDA direct assay; IEA electronic annotation; IMP mutant phenotype; ISO sequence orthology

Genes annotated directly (7):
- Pdzk1 (PDZ domain containing 1): involved in, IEA; ISO
- Slc16a9 (solute carrier family 16, member 9): involved in, IEA; ISO
- Slc22a16 (solute carrier family 22 member 16): involved in, ISO
- Slc22a21 (solute carrier family 22 (organic cation transporter), member 21): involved in, IEA
- Slc22a4 (solute carrier family 22 member 4): involved in, IEA
- Slc22a5 (solute carrier family 22 member 5): involved in, IMP PMID:16539668; IEA; ISO
- Slc25a20 (solute carrier family 25 member 20): involved in, IDA PMID:2223786; IDA PMID:9731180; IBA

Further genes annotated to more specific terms (2):
Slc22a1, Slc6a14
